Organism: Homo sapiens
Source: Orphanet rare diseases and associated genes

Associated genes (2):
- AIP (AHR interacting HSP90 co-chaperone): disease-causing germline mutation(s) (loss of function), PMID:26187128
- MEN1 (menin 1): disease-causing germline mutation(s) (loss of function), PMID:26187128

Disease: Pituitary gigantism
A rare endocrine disease characterized by excessively tall stature and rapid growth velocity due to growth hormone excess from a pituitary adenoma/hyperplasia occurring before closure of the epiphyseal growth plates. Additional features may include pubertal delay, visual defects, headache, excessive appetite, hyperhidrosis, menstrual irregularity, prognathism, coarse facial features and large hands/feet.
Identifier: ORPHA:99725
Parent terms: is a Somatotropic adenoma; is a Hyperpituitarism
